fucose transmembrane transport
Escherichia coli K-12, Gene Ontology annotations

The process in which fucose is transported across a lipid bilayer, from one side of a membrane to the other. Fucose is 6-deoxygalactose and has two enantiomers, D-fucose and L-fucose.

Identifier: GO:0015756
Parent terms: is a hexose transmembrane transport
Aspect: biological process
Evidence codes: IDA direct assay; IEA electronic annotation; IMP mutant phenotype

Genes annotated directly (2):
- fucP (L-fucose:H(+) symporter): acts upstream of or within, IMP PMID:2829831 | involved in, IEA
- araE (arabinose:H(+) symporter): acts upstream of or within, IDA PMID:6282256; IMP PMID:6282256
